# PMC5078608 F7

Organism: Homo sapiens
Source: Enrichr library PFOCR Pathways 2023
Set type: genes read from a pathway figure of a published paper
Resource: https://pfocr.wikipathways.org/

Genes (52):
PPP3CB, PRKCB, BCR, ITPR2, MAP4K4, PTK2, GNAS, PPM1E, ITPR1, CACNA2D3, STIM2, CHRM1, RASA1, GNA11, PPM1H, ATP2A2, MAPK3, ATP2B1, FOSB, FOS, TIAM1, WWOX, NFKB1, PRKCE, CACNA2D2,
STK24, MAPK8IP3, EGFR, ERBB4, STIM1, ARHGAP26, CAMK2B, PPP3CA, ARHGAP21, MAP4K3, MAPK8, ADCY9, PRKACA, HPCAL4, PPIF, CAMK2D, ARHGAP12, EDNRB, HPCAL1, MYLK, PRKCA, CACNB4, NGEF, ARHGAP32, PRKACB,
PLCB4, CAMK2G

Study: PMC5078608
